Organism: Homo sapiens
Source: Harmonizome dataset Sanger Dependency Map Cancer Cell Line Proteomics
Set type: cell line
Association: gene-cell line associations by differential expression of genes across cell lines
Measurement: protein expression by mass spectrometry

Higher abundance (98):
VRK3, WRN, RPS16, NCAPD2, RPS9, RPL18A, PEF1, SMCHD1, VAMP8, DGKZ, RPL13A, AP1G1, TRAF3IP3, PYGL, FGF2, C12orf43, PNP, NUP188, STAG2, SRBD1, ERP29, TTF2, CAPNS2, ARL8B, RPL15,
IMPA2, ADPGK, VPS52, MT-ATP6, MIEF1, KNTC1, SPDL1, PUS1, EIF4A1, MAD2L1, GNL1, MEF2D, COMMD4, RFC5, ARL8A, PSMD3, VPS36, POLR2B, DHX38, TDRD7, POLR2D, TAF10, CCDC51, ITGAL, CUL5,
DHX57, RPL6, COL1A2, CACNA1B, PRPF8, EMC3, SVIL, PANK4, CTSG, SPI1, CYP51A1, IRAK4, SMU1, RSRC1, GIPC1, GLYR1, ELP3, AP1M2, HOMER3, CHTF18, PUM2, RPL3, LOC100129636, MESTP1, CEP295NL,
PRMT1, TYW1, MRPS10, AP3B1, WDR75, TEX10, SIN3A, MCAM, ABCB10, BAG5, RB1, TFAP4, MTFR2, RPL7, RPL7A, PCID2, KAT7, SUPT16H, ARSB, PDS5A, RAB27A, VAT1L, PYCARD

Lower abundance (100):
- JAK1 (Janus kinase 1)
- MRPL22 (mitochondrial ribosomal protein L22)
- MRPS12 (mitochondrial ribosomal protein S12)
- NOTCH2 (notch receptor 2)
- MYO9B (myosin IXB)
- IFI16 (interferon gamma inducible protein 16)
- ENGASE (endo-beta-N-acetylglucosaminidase)
- GUK1 (guanylate kinase 1)
- SPTBN1 (spectrin beta, non-erythrocytic 1)
- CRK (CRK proto-oncogene, adaptor protein)
- GCSH (glycine cleavage system protein H)
- DSN1 (DSN1 component of MIS12 kinetochore complex)
- MRPL43 (mitochondrial ribosomal protein L43)
- HSP90AB2P (heat shock protein 90 alpha family class B member 2, pseudogene)
- LOC100418640
- MRPL14 (mitochondrial ribosomal protein L14)
- MRPL39 (mitochondrial ribosomal protein L39)
- SUPV3L1 (Suv3 like RNA helicase)
- RCN1 (reticulocalbin 1)
- MARK2 (microtubule affinity regulating kinase 2)
- PYCR2 (pyrroline-5-carboxylate reductase 2)
- HYOU1 (hypoxia up-regulated 1)
- CD2AP (CD2 associated protein)
- FIS1 (fission, mitochondrial 1)
- ANXA5 (annexin A5)
- NDUFB10 (NADH:ubiquinone oxidoreductase subunit B10)
- NFU1 (NFU1 iron-sulfur cluster scaffold)
- DYNC1I2 (dynein cytoplasmic 1 intermediate chain 2)
- CELF1 (CUGBP Elav-like family member 1)
- F11R (F11 receptor)
- COX20 (cytochrome c oxidase assembly factor COX20)
- NVL (nuclear VCP like)
- CBX4 (chromobox 4)
- TRIP11 (thyroid hormone receptor interactor 11)
- ATP2C1 (ATPase secretory pathway Ca2+ transporting 1)
- MTX2 (metaxin 2)
- NDUFAF7 (NADH:ubiquinone oxidoreductase complex assembly factor 7)
- CD151 (CD151 molecule (Raph blood group))
- ZNF557 (zinc finger protein 557)
- LPCAT1 (lysophosphatidylcholine acyltransferase 1)
- MAN2C1 (mannosidase alpha class 2C member 1)
- CHD7 (chromodomain helicase DNA binding protein 7)
- CCDC81 (coiled-coil domain containing 81)
- ISLR2 (immunoglobulin superfamily containing leucine rich repeat 2)
- NDUFA5 (NADH:ubiquinone oxidoreductase subunit A5)
- SRSF10 (serine and arginine rich splicing factor 10)
- SKP1 (S-phase kinase associated protein 1)
- CAPZA2 (capping actin protein of muscle Z-line subunit alpha 2)
- KMT2A (lysine methyltransferase 2A)
- YIPF4 (Yip1 domain family member 4)
- RAI1 (retinoic acid induced 1)
- NDUFA10 (NADH:ubiquinone oxidoreductase subunit A10)
- IGF2BP2 (insulin like growth factor 2 mRNA binding protein 2)
- KRAS (KRas proto-oncogene, GTPase)
- UTP14A (UTP14A small subunit processome component)
- CDCA7L (cell division cycle associated 7 like)
- DNAJC21 (DnaJ heat shock protein family (Hsp40) member C21)
- HIPK2 (homeodomain interacting protein kinase 2)
- GALNT2 (polypeptide N-acetylgalactosaminyltransferase 2)
- TPD52L2 (TPD52 like 2)
- PROCR (protein C receptor)
- MTFR1L (mitochondrial fission regulator 1 like)
- LIN7C (lin-7 cell polarity scaffold C)
- RMDN3 (regulator of microtubule dynamics 3)
- CRLF3 (cytokine receptor like factor 3)
- GBA1 (glucosylceramidase beta 1)
- IFT88 (intraflagellar transport 88)
- GPX7 (glutathione peroxidase 7)
- NENF (neudesin neurotrophic factor)
- RBM12B (RNA binding motif protein 12B)
- RBM34 (RNA binding motif protein 34)
- NDUFS1 (NADH:ubiquinone oxidoreductase core subunit S1)
- PON2 (paraoxonase 2)
- RRBP1 (ribosome binding protein 1)
- SPTAN1 (spectrin alpha, non-erythrocytic 1)
- PRDX5 (peroxiredoxin 5)
- DNAAF10 (dynein axonemal assembly factor 10)
- KDM2A (lysine demethylase 2A)
- TOR1AIP2 (torsin 1A interacting protein 2)
- SNAPC4 (small nuclear RNA activating complex polypeptide 4)
- OSBPL9 (oxysterol binding protein like 9)
- TPMT (thiopurine S-methyltransferase)
- MRPL46 (mitochondrial ribosomal protein L46)
- STAU1 (staufen double-stranded RNA binding protein 1)
- ZNF281 (zinc finger protein 281)
- FXN (frataxin)
- SLIRP (SRA stem-loop interacting RNA binding protein)
- COX6A1 (cytochrome c oxidase subunit 6A1)
- TRNT1 (tRNA nucleotidyl transferase 1)
- NDUFA2 (NADH:ubiquinone oxidoreductase subunit A2)
- PTGR2 (prostaglandin reductase 2)
- BET1 (Bet1 golgi vesicular membrane trafficking protein)
- TRMT1L (tRNA methyltransferase 1L)
- UBE4A (ubiquitination factor E4A)
- SUN1 (Sad1 and UNC84 domain containing 1)
- HMOX2 (heme oxygenase 2)
- RPLP1 (ribosomal protein lateral stalk subunit P1)
- DDX10 (DEAD-box helicase 10)
- NDUFS6 (NADH:ubiquinone oxidoreductase subunit S6)
- COL5A2 (collagen type V alpha 2 chain)

Gene list: ML-2
cell line derived from Acute Myeloid Leukemia Tumour (Cell Model Passports, SIDM00441)
Link: https://cellmodelpassports.sanger.ac.uk/passports/SIDM00441
